# ulcer of lower limbs

Organism: Xenopus laevis
Source: Alliance of Genome Resources disease annotations
Evidence codes: IEA electronic annotation

A chronic ulcer of skin where the ulcer is not a decubitus ulcer.

Associated genes (2):
- fgfr2.L (fibroblast growth factor receptor 2 L homeolog): implicated via orthology, IEA based on FGFR2 (Hsa)
- fgfr2.S (fibroblast growth factor receptor 2 S homeolog): implicated via orthology, IEA based on FGFR2 (Hsa)

Identifier: DOID:8529
Synonyms: Ulcer of ankle; Ulcer of calf; Ulcer of heel and midfoot; Ulcer of thigh
Parent terms: is a chronic ulcer of skin
